Organism: Caenorhabditis elegans
Source: Gene Ontology annotations
Aspect: molecular function
Evidence codes: IDA direct assay; ISS sequence or structural similarity

Genes annotated directly (1):
- ipla-1: enables, IDA PMID:20668164; ISS PMID:18497747

GO term: glycerophospholipid phospholipase A1 activity
Catalysis of the reaction: a 1,2-diacyl-sn-glycero-3-phospholipid + H2O = a 2-acyl-sn-glycero-3-phospholipid + a fatty acid + H+. Note that the substrate has a diacyl group attached to the glycerol group.
Identifier: GO:0008970
Parent terms: is a A1-type glycerophospholipase activity
